Organism: Homo sapiens
Source: Enrichr library DSigDB
Set type: genes related to a drug: targets, kinase assay hits, perturbation signatures and literature links
Resource: http://tanlab.ucdenver.edu/DSigDB/DSigDBv1.0/

Genes (13):
KDM4A, GFER, POLK, ABL1, PSIP1, PRMT1, BAZ2B, PLA2G7, POLI, PRKCA, GSTO1, MRGPRX1, RIN1

Set: Verbascoside TTD 00011792
